Disease: leukocyte disease
Species: Homo sapiens
Database: Alliance of Genome Resources disease annotations
Description: A hematopoietic system disease that is located in white blood cells.
Identifier: DOID:9500
Synonyms: leukocyte disorder; leukocyte disorders
Parent terms: is a hematopoietic system disease
Child terms with annotated genes: immunodeficiency 108 (1); hereditary neutrophilia (1); immunodeficiency 7 (1); immunodeficiency 32B (1); aggressive NK-cell leukemia (1); leukostasis (2); phagocyte bactericidal dysfunction (24); mastocytosis (4); leukopenia (79); leukocyte adhesion deficiency (3); B-cell lymphoma (153); infectious mononucleosis (8); Leukocytosis (2); Eosinophilia (28); Pelger-Huet anomaly (1)
Evidence codes: IAGP association of genotype and phenotype; IDA direct assay; IEA electronic annotation; IEP expression pattern; IMP mutant phenotype

Associated genes (19):
- CCL26 (C-C motif chemokine ligand 26): marker, IEP PMID:15947325; IEP PMID:19296494
- FIP1L1 (factor interacting with PAPOLA and CPSF1): implicated, IAGP PMID:23114151
- TMEM147 (transmembrane protein 147): implicated, IAGP
- CSF3 (colony stimulating factor 3): implicated, IMP PMID:18756972; IMP PMID:2475183
- CCL17 (C-C motif chemokine ligand 17): marker, IEP PMID:18395252
- IL5RA (interleukin 5 receptor subunit alpha): marker, IEP PMID:21762978
- CCL11 (C-C motif chemokine ligand 11): marker, IEP PMID:19296494
- EPX (eosinophil peroxidase): implicated, IAGP
- ABCB1 (ATP binding cassette subfamily B member 1): marker, IEP PMID:24717943
- PTAFR (platelet activating factor receptor): implicated via orthology, IEA based on Ptafr (Rno)
- ITGA4 (integrin subunit alpha 4): implicated via orthology, IEA based on Itga4 (Rno)
- NPY5R (neuropeptide Y receptor Y5): implicated via orthology, IEA based on Npy5r (Rno)
- IL5 (interleukin 5): implicated, IAGP PMID:14581138 | marker, IEP PMID:18395252 | marker via orthology, IEA based on Il5 (Rno)
- CCR3 (C-C motif chemokine receptor 3): implicated, IAGP PMID:17983872
- IL1RN (interleukin 1 receptor antagonist): implicated, IDA PMID:10085034
- IL1B (interleukin 1 beta): implicated, IDA PMID:1581467
- CCL24 (C-C motif chemokine ligand 24): marker, IEP PMID:19296494
- PDGFRA (platelet derived growth factor receptor alpha): implicated, IAGP PMID:15284118; IAGP PMID:23114151
- CYBA (cytochrome b-245 alpha chain): implicated via orthology, IEA based on Cyba (Rno)

Further genes annotated to more specific terms (256):
FLT3, ATP6V1B2, IL27, TNFRSF17, SPP1, RANBP2, JAGN1, GATA1, BCL6, CCDC50, ARPC1B, CYP2C8, CAPN14, CRP, SERPINF1, MKI67, XRCC1, IL6ST, THEMIS, MIR23B, SCGB1A1, IL6, CBX7, FASLG, IL13,
ITPA, PLAT, NOX1, ACE, EPHX1, ICAM1, CCL2, NUDT15, CTLA4, NCF1, DICER1, XPO5, KDSR, CD28, ABCC2, THBD, FGG, C5AR1, DBF4B, COPZ1, LBR, BRD2, CDKN2A, ITGAM, IL6R,
DKC1, NONO, G6PC3, NCF1C, MIR17, HFE, ATP6V1B1, NEFH, MIR21, VPS45, TRAC, ANKRD27, NQO2, GSTP1, CSF1R, B2M, ASXL1, DSG2, IKZF1, TFPI, APOE, SDC1, NFATC2, STAT5A, IRF8,
TFRC, RRAGC, HAX1, WAS, SPARC, SRP54, ABCG2, CXCL9, GSTM1, CD40LG, PON1, CSF2, GPX1, TNFRSF10A, EXOSC2, H19, RRAGD, NCF1B, RBP1, FERMT3, IL4R, IL21R, NFKBIA, TYMS, STAT3,
TGFB1, AKR1C3, VMA21, USB1, ZNF341, NAT2, GSTT1, LIG4, CD40, PECAM1, DNMT3B, FCGR2A, WDR1, PRAME, TPMT, CCND3, NCF4, TLR5, CYP3A5, FAS, CD79B, MTRR, IFNG, CBL, TNFSF13,
XRCC4, XDH, RAG1, NQO1, GIMAP5, POLR1G, IL1A, CCND1, STAT6, MTHFR, CHI3L1, IGHE, ERCC6, BCL10, MET, ROBO1, CCN1, KIT, CD22, SRP68, ABL1, ELANE, CD86, VEGFA, BCL2L10,
BCL2L2, MAGT1, MYD88, CYP2C19, ALB, VAV1, XRCC5, CEBPE, RARRES1, PF4, TNF, SOD2, PTGDR2, AP3B1, CXCL10, LGALS1, MAF, MYB, GNAS, ERCC1, BIRC3, CSF3R, LYST, SMURF2, MIR320A,
IGF2R, CXCR4, MYC, AICDA, GFI1, WDFY4, DBF4, WDFY3, XRCC3, ERCC2, HYOU1, CARD11, PRDM1, TYK2, CFHR1, MTR, DOCK8, MEFV, GPX3, IL2RA, STAT2, FOXP3, MDM2, HLA-DQB1, EZH2,
MBL2, TLR9, HLA-DQA1, PSMB7, OAS1, KRAS, NOTCH2, NRAS, FCGR3A, MS4A1, UGT1A1, C5, EDNRB, ANG, NSMAF, AK2, CXCR2, TERT, ENG, CD46, NCF2, SLCO1B3, HLA-DRB1, FTO, TP53,
BCL11A, CYBB, RAG2, BCL2, DPYD, BTK, CCL28, WASHC4, DCLRE1C, HK1, POLD1, F3, WIPF1, ADAM8, CALR, FLT3LG, SEC61A1, F13A1, CCND2, F5, PML, ITGB2, IRF4, DIS3, CLPB,
CYBC1, IL10, PSMB10, MIR155, RASGRP2, CYP1A1
